BIOCARTA_PTDINS_PATHWAY
Homo sapiens, MSigDB 2026.2.Hs, BioCarta pathways

Phosphoinositides and their downstream targets. Nine currently identified phosphoinositide 3-kinases (PI 3-K) constitute a subfamily of lipid kinases that catalyze the addition of a phosphate molecule on the 3-position of the inositol ring of phosphoinositides. Phosphatidylinositol (PtdIns), the precursor of all phosphoinosi-tides (PI), constitutes less than 10% of the total lipid in eukaryotic cell membranes. Approximately 5% of cellular PI is phosphorylated at the 4-position (PtdIns-4-P), and another 5% is phosphorylated at both the 4- and 5-positions (PtdIns-4,5-P2 ). However, less than 0.25% of the total inositol-containing lipids are phosphorylated at the 3-position, consistent with the idea that these lipids exert specific regulatory functions inside the cell, as opposed to a structural function. Here we have chosen to highlight a group of the phosphoinositide targets of the PI3-Ks and their downstream targets. The downstream effects of these PI-3 targets are indicated in the lower band illustrating the important role the PI3Ks have in cell function and survival.

Members (23):
EEA1, AKT1, RAC1, JAG1, RPS6KB1, PFKL, AP2M1, PFKM, RAB5A, GSK3A, LYN, PRKCZ, BAD, ARHGEF2, PFKP, PRKCE, AP2A1, PDPK1, VAV2, GSK3B, ARF1, BTK, PLCG1
